PKNOX1 (PBX/knotted 1 homeobox 1) (part 1 of 4)
Homo sapiens, GTRD 20.06

Method: at least one ChIP-seq meta-cluster of the factor in the promoter, -1000 to +100 bp from the transcription start site

Bound genes (11271):
ENSG00000225046, ENSG00000252787, COQ8B, CCDC169, SSR4, ZSCAN25, RBMS3-AS3, MTARC1, SNHG4, CA5B, MTMR9, MIR4795, TSACC, ENSG00000280734, ZSWIM9, RNU4-92P, PPFIBP2, AP1G1, HELQ, RNVU1-14, RPL13AP26, OS9, XRCC4, RANBP2, USP31,
ENSG00000251445, RPL3, LINC02288, NET1, CCT8, GAS7, ENSG00000235042, FLYWCH2, DNAJA1, NUP107, MIR152, RNA5SP492, FER1L5, EPDR1, BRD7, DNAJC4, CALCOCO2, HCG25, LASP1, ENSG00000141979, UBE3A, LINC00658, MAP4K1-AS1, ENSG00000234102, GORAB,
CETN3-AS1, CEP70, LETM1P1, H4C3, TCP11L1, MBD4, ENSG00000254064, MED15, FAM227B, HAGH, EML3, ENSG00000261147, HDGF, RN7SL444P, PPP2R1A, ACTN1-DT, LINC02662, CDKN2C, EIF3B, BLM, FSD1L, ARIH1, FTH1, ENSG00000237557, ZNF124,
NPM1, DPP8, BRIX1, GUK1, TRIM33, CKAP2L, DENND2A, ENSG00000178636, ENSG00000225675, SEMA6A, DANCR, HCG22, NTRK1, DOC2A, UXT-AS1, SCFD1, ENSG00000271779, NOP14, ENSG00000256948, ZNF211, LINC03065, BRINP3, ENSG00000236617, AC011815.1, ENSG00000237606,
ARHGEF17-AS1, MEPCE, USP20, ABHD12, LYRM7, KDM2A, MGAT5B, PUF60, MIPOL1, AC093702.1, NEDD4L, THEMIS2, RGMB-AS1, MIR4536-1, AMH, SACM1L, AC008632.1, ZNF212, INTS6, LOC105369167, AL137802.2, ENSG00000270708, CDC27, ENSG00000232212, AL590302.1,
ENSG00000270313, HMCES, LOC101928796, ATXN2, KAZN, ENSG00000229970, PPP2R5C, RTRAF, ZUP1, ENSG00000254553, SLCO3A1, PEX5L-AS2, SOX9, LRIG2, RNU5E-6P, AC009126.1, GTPBP3, FCRLB, PGAM2, MPHOSPH9, ABCC13, NDUFB7, ENSG00000255539, FSBP, SUPT4H1,
AP001619.1, C1orf122, TRIM36, NDUFS3, PRRG2, TF, RNF213-AS1, AC073389.1, NABP1, STARD9, AC004870.4, PHF13, CPNE4, TP53INP2, LINC01562, KLHDC8B, PEX5L, USP7, ITGB7, AQP1, BCL2A1, ZNF321P, GPR55, POLG2, CREB5,
ENSG00000255471, ENSG00000226229, CHAC2, PCCB, ZFAND6, DYNLT3, RPL17-C18orf32, PRRT2, ITGA7, TOB1-AS1, ENSG00000251298, USP43, MED13L, ANKRD26, MRPL57P6, SLC35D4, RPL39, B9D2, ADAMTS10, LOC124901990, ZBTB21, PTOV1, TRIM39, ENSG00000280177, HMMR,
KLHL8, ANKRD36C, PPP6R3, NUCKS1, P2RY6, CCT4, TROAP, ELAVL1, RN7SKP13, ATP4A, ENSG00000254635, ELFN1-AS1, ADAR, PRRC2C, FBXW8, CSAG4, MB, NDUFV3, EPS8, AF111167.1, COMTD1, TAF8, ITPKC, UQCRQ, DDX55,
MORN1, CRIM1, LEF1, GPHRB, ENSG00000282870, AC008543.5, RNF145, CCT6B, SLC30A6, PPM1M, AKR1C3, TOP2A, GUCY1B1, GPR108, TBC1D16, DERL2, SRGAP3, ENSG00000228274, CHST15, FGF1, TRAPPC14, SRP9, DBT, GPR37, ENSG00000267140,
KLHL22, ENSG00000257155, PIAS1, MYL12A, ZC3H11A, TSPAN3, AZGP1P2, ENSG00000275011, E2F6, LINC01291, KDM6A, TRAFD1, HP1BP3, RHOT1, TIPE1, CD8A, IPO9-AS1, UQCRH, TFG, RPL23AP79, YIPF6, SNX13, KCNJ15, SYT7, AC103702.1,
CPNE8, KLF7, ZNF527, GATA2, TNFRSF10B, LINC02761, GRM7, ENSG00000214900, EGR1, PCNX3, WFDC21P, ARMCX2, AP000692.2, ST3GAL2, BORA, BIVM, MRE11, LINC02980, RUMY1, TACSTD2, SCUBE1, RMND1, ENSG00000224361, WIPI1, ENSG00000232554,
LINC02593, TUBA1A, B4GAT1-DT, ENSG00000259441, EVL, RPL35P5, NFIA, GOLT1B, GREP1, ASTN2, EXOSC3, UBB, TXNDC15, ENSG00000227543, PKNOX2, SRP72P2, SBF2-AS1, ZHX1, AP001046.1, ZNF213-AS1, MSC-AS1, SPINK2, OR2B11, MTFR1L, ENSG00000261549,
LINC01128, C19orf73, ZNF200, LINC02731, DMWD, RBMS2, ENSG00000230647, TMEM147-AS1, IFRD1, ARHGAP40, RELN, UBA6-DT, SPART, CEP95, ENSG00000273784, ELOVL6, TMEM131, COL17A1, RNU6-1276P, RBM47, ENSG00000214584, C12orf57, LINC02130, NDC1, KRABD3,
DUSP14, CDK6, DPP9, CCDC174, SENP5, MSRB1, TGM5, NOD2, ENSG00000269014, SAMD4B, TRMT112, UTP23, SDCCAG8, GPR35, AC004241.4, PRDX2, MKNK1, ELL2, ENSG00000270604, ENSG00000283549, ZNF721, ENSG00000272663, NAA10, CCNY, ENSG00000213159,
TMEM62, B4GALT6, CCDC50, WBP2, ZNF823, LMOD1, SLC35E2B, SLC35C1, CCDC71, SH3BP1, H2AC6, SESTD1, RALYL, ENDOG, LINC02898, AC008652.1, TBC1D10B, TRIM4, KIAA0319, TJP3, RHPN1, ENSG00000273998, NFKBIB, UBE2M, PDE4A,
KIF25, CTC1, SSR1, CRYL1, EMSY-DT, ENSG00000227589, TBCB, SNORD118, ZNF503-AS2, PHF3, TSSC4, ENSG00000264148, TMEM258, AC135050.5, FOXP2, TGM2, ENSG00000265888, USP45, MTBP, MCC, MIR638, CHRNB1, CDH3, ENSG00000249950, MED29,
ENSG00000237004, ALDH4A1, TDRD5, MIA, ENSG00000267740, ENSG00000258130, CLDND1, MAGOH, STUB1, GGNBP2, C5orf15, FALEC, F10, PRCD, ENSG00000267278, ZNF35, PXN, TIMM23B, LOC124906712, TTC1, CD5, ATP13A1, NAT10, ENSG00000258568, LNCMB2,
EP400, CEP83, MIR514B, TFAP4, ERICH6, SPACA6-AS1, HSPA1L, MDP1, VRK1, AL139035.1, PACSIN2, EFHD1, HOXB4, ANK2, HSCB, UQCRC1, MDM4, ZNF208, TDRD3, CTDNEP1, MARCHF2, FLII, AC138761.1, CARD19, PLGRKT,
COQ10B, TAF1C, MAGIX, RPA3, SAP30L, TSGA10, AL592164.1, E4F1, DEAF1, SIRT6, SLC7A8, AC026726.1, ENSG00000260000, DENND6A, PHF20L1, EIF3G, ENSG00000233058, RAB28, ZNF862, RPS20, SNRK, DRC4, ZFX, ENSG00000248192, PPP1R16B,
MOSPD3, BAK1, CAP2, ELOA, PRKCZ, YJU2, MIMS1, DGUOK, AC099524.1, NUDT17, LMAN2L, CDC42BPB, AL034428.1, GOLPH3L, AATBC, DHRS13, MRM2, AL662884.1, AC079834.2, MRPL3, ADAMTSL5, ENKD1, ATXN7L3, ENSG00000224366, NUP210,
ZSCAN29, EPHA7, STK25, ENSG00000237945, ZNF675, GLCE, SEZ6L2, RHBDD1, GARNL3, LINC02756, AC022392.1, ENSG00000263884, CDK20, ZNF324, ZNF223, TALDO1, BRCA1, CPSF3, ELAPOR1, TAX1BP3, LIMK2, TWF2, LINC01260, ENSG00000249069, PKD1P6,
SULF1, SLC11A2, ASF1B, AC078850.2, AICDA, ELOB, SS18L2, HENMT1, TASOR2, MARCHF7, SF1, SON, SPOCK2, NPHS1, MRPS23, KRT14, ENSG00000260018, SORBS3, RN7SKP91, PRDM10-DT, CFAP96, MAPK6, LINC02790, ITGB3BP, CCND3,
TMEM245, LOC107984643, PCDH10-DT, MTO1, RNU6-535P, ESRP1, ENSG00000273484, LINC00921, AC022154.1, NFE2L1, INTS9, AC087521.3, MTF1, THBS3-AS1, SCUBE2, VLDLR, LINC03135, ENSG00000276089, PACSIN1, NAPEPLD, ZNF737, RASAL3, DCSTAMP, MED4, RNF43,
ENSG00000259712, ZMAT2, ENSG00000224358, RPL21P18, INO80, OAS1, TESMIN, PRCP, GJC2, MTTP, SPAG16, TCF7L2, RNU1-108P, EHBP1, FAM76A, SERTAD3-AS1, IER3, PPP1CB, DHX8, ZNF691-DT, FYRD1, LOC101927468, ZCCHC7, ZNF687-AS1, AC027045.2,
ENSG00000267519, PTPN6, FBXL2, ZNF101, CCDC167, DNAJC9-AS1, QPRT, NAGK, APBA1, FLVCR1, CGGBP1, ZNF174, LINC01011, RIOX1, AL662844.4, AEN, ENSG00000273654, ENSG00000259826, ENSG00000259370, LOC100129344, ENSG00000272146, AGO1, ZNF491, NCALD, TAOK1,
UQCC1, PLCL1, BEST1, GATA1, UBAC2, TBX1, ERV3-1, DUSP7, HSP90AB1, BOD1L1, ATP6V0D1, LZTS2, ASPHD2, RABEP2, MTFR1, RNU6-1338P, MALSU1, STMND1, ALKBH6, PATL2, MOB4, RSPH14, DMAC2L, DNAJC3-DT, REEP6,
RHOF, POU6F2-AS1, GNL3, RAB39A, TOMM40L, ZNF91, ENSG00000279673, CEPT1, TBL3, CCDC60, ZFP91, C1R, ZNF195, RAB37, NUDT19, FOXRED1, TEPSIN, TBC1D31, MIR3150A, ZNF549, DMXL2, MDK, AC005304.1, PTK2B, HLA-F-AS1,
PRMT2, ORMDL3, RPS15P1, CTDP1-DT, MTUS1, ACSF3, ENSG00000269514, LUCAT1, HTR3B, FUBP1, ENSG00000257191, SMG8, MIR4435-2HG, ZFP64, RNU4-38P, EVI2A, LMNTD2, RP2, AC080013.5, IRAG2, LIN28A, PDXP-DT, AC006146.1, H3C10, ENSG00000255513,
ENSG00000279363, MED23, DARS1-AS1, NAGS, ENSG00000267408, ASAH2B, HLA-DPA1, ONECUT2, DNAJB2, SART3, TMEM192, AL138760.1, AC026191.1, SLC12A5, ENSG00000280157, CBX3, SNRNP200, SNRNP25, SELPLG, ENSG00000223546, CADM1, ASB10, ATP6V0E1, LOC100996437, PALLD,
ENSG00000236869, ATP6V1G2, ENSG00000228327, HAR1B, RPL7AP83, PCBP2, BMP6, DSCR4, CCDC86, BMI1, MRPL41, FSTL4, ANAPC11, SLC25A5, BICRAL, KGD4, PLEKHG2, UMODL1, LGALS9C, G3BP1, CIMIP4, CAMTA2, LPIN2, PRPF18, SF3B2,
POU4F1, TIMM17B, FASTKD5, KRTAP3-1, BAG1, LEMD2, VPS16, ASIC4, ZNRD2, GTF3A, RNF115, LOC105370921, SP9, PHLDB3, RIGI, TM9SF1, ING4, FAM8A1, AC005332.7, EEF1B2, OPA1, FAM222B, CD99P1, IL11RA, RECQL,
HEY1, TLX1, IQANK1, GPATCH11, ZFP36, HSPE1-MOB4, API5, ZNF493, DTD1, AL158817.1, C1orf52, CCDC25, NOXA1, ENSG00000277782, NFYC, EFEMP2, EEF2KMT, MAN1C1, PNPLA6, SKI, ATG3, HAUS8, ACTR5, NKAIN1, DUS3L,
SS18, ENSG00000213888, MED30, AL135905.1, LHFPL2, DKKL1, SSX1, NRSN2-AS1, SMIM20, RIC8B, LPCAT2, LOC101927495, IFITM3, BEX3, GLUD1P2, VLDLR-AS1, ZMYND8, EPRS1, AC099541.1, CCNE2, AC090115.1, SUPT6H, GOT1, LEPROT, ENSG00000228262,
AC008056.1, ARHGEF2, SPATA1, POP4, GFI1B, ENSG00000250929, CNBP, ATP2B1, CASP2, PDE1B, TFPI, OXNAD1, SYT9-AS1, RPSAP45, AC010105.1, LYST, FYN, MEGF9, SGTB, ZNF671, AL645608.8, LINC01780, SDHAP2, ZNF875, TXNDC5,
SDHB, SLC14A1, CEP44, MRPS15, PAGE5, IGF2BP1, CYP2U1, RAMP2, C2CD4B, AC090826.2, BEAN1-AS1, ASF1A, LOC124904701, VBP1, MIR4736, ATP6AP1-DT, NOSIP, DRC9, TUBB2A, RAD52, NGRN, JUN, ARID4A, EHHADH, SNX1,
RPS2P37, PI16, ZNF703, MBTPS1, ANPEP, BCL3, MDC1, TIPARP, DPH5-DT, THBS3, CKAP2, CHILL1, ITGAL, HLA-DMA, RPL27, ZCCHC8, CTNND1, ENSG00000213981, RASAL2, SYNJ2BP, S1PR1, CIAO2A, ENSG00000198948, CRLF2, ENSG00000227671,
SLAMF1, AC004637.1, ODF2, BX546450.1, TBCA, PMEL, BHLHE40, ATP5F1D, CNRIP1, RC3H2, NDUFS7, ZNF587, STAM-DT, CRYBB2P1, C1orf105, AKAP1-DT, HLA-DRB1, EGFR-AS1, EGLN3, ZSCAN16-AS1, FBXL17, TOP1, AC137590.2, RASSF7, PET100,
AC084125.4, ENSG00000269590, ENSG00000232963, DUSP16, CAGE1, NEBL, TRCG1P, SLC27A1, ENSG00000280287, ENSG00000257839, GNL1, MIR505, LOC105375743, DEDD, PMAIP1, RPLP0P10, ARHGAP26, RPS6KB2, IL26, BBS12, PSME2, MIR3659HG, PXMP2, RNVU1-19, COL13A1,
ENSG00000259943, ATRX, EME1, IGLV4-69, AKT2, BFAR, RNVU1-4, ZNF397, GFOD1, PSMA3, CAVIN3, CDCA5, GALNT8, GK, RNY3P11, HOXA3, SEMA6C, SCO1, ENSG00000226987, SORBS2, CNOT8, ANO10, MIR4309, SERGEF, MBLAC2,
RASSF1-AS1, AC005540.1, FAR2P2, ENSG00000239552, HNRNPA0, ZNF550, ENSG00000267852, NDUFB2-AS1, AC091180.4, MAP3K3, PTMA, WIPF1, C7orf57, PAXBP1, IVL, ZNF668, PPIL3, IMPDH2, ANKRD23, ENSG00000229666, DISP1, RNU6ATAC33P, MTRES1, FBXL9P, SLC30A7,
CC2D2A, LOC100131080, SENP6, AL354892.1, AC023794.6, LOC105370047, TNFRSF9, ENSG00000250654, NOAZFP, CNOT2, PPP1R7, ENSG00000235497, SCNN1A, PLAAT3, ENSG00000262879, PATL1-DT, ARFGAP2, SLC28A2-AS1, GAS2L3, CRNKL1, ENSG00000273674, ENSG00000279767, PIK3C2B, ZFHX2, RPS21,
CCNC, SRRM2, LAPTM4B, PTCD2, ETFA, WNT9B, TSPAN4, SYNGAP1, UQCR11, ERCC4, ENSG00000277583, AC092634.4, LCORL, CRAT, AL080276.2, ZNF630, TAOK2, POGZ, LINC02525, B3GALT4, LSM14A, MIR5192, ENSG00000278665, DYRK1A, LCP1,
CASTOR2, ENSG00000232504, AC136628.1, SEC22B, INHBE, ACOT2, MRC2, MARCHF6, SLC19A3, BBOX1-AS1, TTF1, ENSG00000257303, MED27, POU3F2, RNU7-124P, RNU5F-8P, SHKBP1, ENSG00000235911, RAPGEF3, FDPSP9, NCAM1, PNPLA4, FKBPL, ENSG00000251535, CASP7,
ENSG00000186184, CAPS2, IKZF3, NUDT18, ENSG00000275254, PDE4C, LRIG1, PPP1R3E, MGAT4C, ENSG00000259953, TRIM24, MRPL21, GLCCI1, ARB2A, CCDC88B, ZNF608, LINC00896, SAT1, EOLA1-DT, DCUN1D5, AL035427.1, NEMP2, SURF1, TPTEP1, ENSG00000266978,
HOMER2, CELF6, MAPK9, PPP6R1, SPTB, CALU, ENSG00000219993, STAT2, TMEM263, MUC12-AS1, ENSG00000256155, ENSG00000225745, NOSTRIN, NUCB1-AS1, HDAC6, NRL, MED8, ADGRV1, ZSCAN23, MYH9, SSH2, UCA1, LGMN, ZNF648, CHSY1,
KLHL41, FMO4, ZWILCH, TRAK1, NCK1, METAP1, NRG2, HK2, KIF3B, AQP10, RIMKLB, ENSG00000283580, CCDC159, SMC1A, MNX1, RNA5SP283, THOP1, RYR2, MECR, LCOR, ZFPM1, SNTA1, AC064836.3, SNORD84, PIBF1,
AL133268.3, GIN1, ZMYND10, ZNF774, ZDHHC19, LOC124901165, BCAS2, PTP4A2, TMOD3, INSR, ZNF713, PTPA, SIM1, RALBP1, HIBCH, LOC124902280, ETF1, CEP19, STXBP5L, INSIG1, MPV17, HOMER1, TNRC18, CYB5B, AP001271.1,
LINC01524, ABCC5, TMEM250, SAP30L-AS1, TRPC6P3, CYP4F8, IL21R, LOC124900179, OVCA2, AL138762.1, CAPZA1, TYW5, POGK, PRUNE1, TMEM40, AC008154.1, WDR74, AL162231.2, GALK2, TSNARE1, TAF2, CD34, BSCL2, FOXN2, NF2,
SPIDR, SP5, TAF5, GRHL2, AL138831.2, LYSET, AIFM2, UBE2D2, MRPL28, HBG2, FSD2, MRFAP1L1, PELI3, PLEKHG3, TFDP1, NUTM1, NF1, PCBP1, TIGAR, ENSG00000196295, ERH, RBM3, ENSG00000248552, CTSA, GALK1,
PMEPA1, NLRP12, ZNF766, RAMAC, TCEAL1, ZNF829, ERVE-5, LINC01972, CHMP3, ENSG00000224086, YWHAB, SLC49A3, ERAL1, RAD51AP2, MCTS2, ENSG00000111780, ECPAS, SPATA7, PHLPP2, SDK2, SLC2A4RG, RNU6-859P, KRTAP21-3, IKBKG, CD81,
AC145285.3, ID1, ENSG00000249141, TZMP1, TRIML2, IGHV1-58, KIFAP3, ENSG00000256591, KIF1B, MSH5, SP4, CPEB2, C1orf53, WWP1, AC009163.6, HOXA13, DACH2, RFX2, AJ009632.2, ZFAND4, SLC26A4, SDK1-AS1, ACYP1, CD80, NAA38,
EIF4B, AC090409.1, SKAP1, MORC4, RN7SKP235, ZDHHC11, RICTOR, MAP1A, LINC01878, PLEKHM1P1, LLGL1, CHRDL2, NEURL4, TBXAS1, RN7SKP175, C17orf67, LNP1, ZSCAN26, GPR19, CHMP5, ETV5, NECTIN1, HOXB3, ENSG00000227702, AC015849.2,
CDR2-DT, AKAP8, ENSG00000268804, LDLR, CHPF2, MYO15A, OSCAR, ABAT, KLHL17, RASA1, SLC6A14, EOLA1, CBLB, SP8, FLJ33534, AC097065.2, RNU6-259P, SLC35B4, ENTPD1-AS1, KDM4D, ZCWPW1, RGMB, TTLL11, MALAT1, FLAD1,
SNRPA, PARGP1, GON4L, NKRF, LOC101927269, RNF126, TPRKB, SNRPD2, SCHLAP1, MAGOH-DT, CEP112, NOS2, MPC2, CFAP141, PITX2, ENOSF1, SAMM50, INTS10, DDX11-AS1, FCSK, TFIP11, MRPL30, RAB6A, AIMP1P1, AC121338.2,
ARG1, MTIF2, PGK2, POU6F2, BX072579.2, TBC1D2, TTLL12, BIN1, SERTAD4, LINC00910, DEPDC7, ENSG00000231210, SULT1A2, MIR4314, DCAKD, STARD10, ENSG00000236307, CEBPG, THOC1, ZFYVE21, DNAJB4, NTAQ1, RNU7-1, SUB1, CSRNP1,
CLASP1, SPTLC2, AC009093.2, AP003306.2, ZNF790-AS1, CACNA1G-AS1, GJC3, SLC26A7, NFYB, AC147067.1, NSL1, POLR3E, WDR93, PSMC1, MC3R, EN1, MACROD2, SLC35B1, C2CD2L, SPIN4, STX7, NQO2-AS1, TPRA1, CDC25A, TRIM2,
SYK, SMOX, ZNF433, RNU4-1, MAPK13, PYY, CREB3L3, TMEM131L, MTHFR, RNF31, ARID5A, RPS29, ZNF230-DT, MAP3K21, SRP14-DT, LOC105370941, EXD2, IFT172, FANCI, ANAPC5, ARID1A, ANK1, LOC105379327, ACTL6A, HAPSTR1,
PALS2, KCNAB2, SGMS1, TRIP12, LINC00501, LOC124900305, ENSG00000233483, NOL12, ALPK2-AS1, CHRNA4, ALKBH1, EXOC3, CHST14, KRABD5, HCFC1, CDC37, ENSG00000233747, VEGFC, GRHL3, BCL2L12, RUBCNL, PLTP, CTTN, ENSG00000242147, TIMM29,
RNF216, EEF1AKMT1, NDUFA6-DT, ENSG00000258955, UBAP1, PRMT1, MOK, PLEK2, MAP2, TMEM87A, AL161729.2, ENSG00000213204, HECW2-AS1, NR1H2, CDCA4, ERC2, ENSG00000267598, LINC01124, OGG1, ZNF98, CARD8-AS1, PI4KA, ACP1, PTER, CREB3L4,
UPK1B, MVK, ZFAND5, LOC100507384, NUP98, BMP1, PIRAT1, ENSG00000228161, PLAA, CNKSR1, ENSG00000283000, ENSG00000254979, TRAPPC2B, NUCB2, AGPAT4, RNF17, ADCK5, VIRMA, TEFM, TRIM66, MEOX1, NUDC, PRRT4, ANKRD39, CEP170,
MKRN2OS, EGR2, H3C12, MHENCR, GTF2IP4, ARPP19, C22orf39, TAF5L, LINC00494, FN1, ZSCAN20, LINC02210, SLC25A46, HIBADH, ZBED8L, ENSG00000268560, AL355922.4, ACVR2B, COL5A2, ATP2B4, RNA5SP96, SLC38A5, IPO11, AC009686.1, ENSG00000282996,
LSM5, VTRNA1-3, AC239800.2, AASDHPPT, TFB1M, NRXN2, ENSG00000228485, LIMS1, SYNGR2, CNOT9, GXYLT1, YIPF5, TIGD6, ERCC5, CCNB1, MBNL1-AS1, EIF2AK2, GCLM, MBOAT2, CHD2, ZNF367, ISY1, IGLV3-16, FOSL2, HAUS5,
ERI1, CCSER1, MTA2, MIR532, LHX6, ARV1, LINC01276, AMOT, PCID2, MBIP, POLR3K, CHAF1A, PEX2, ZNF571-AS1, AFF4, RNU6-1167P, SFRP1, BCL7A, HMGB3, UQCRC2, SMYD1, CNTN1, LOC105376314, LINC02465, PAG1,
CFAP99, YIPF2, ENSG00000251079, FAM120AOS, ATF1, TMEM127, MAF1, JAKMIP1, OLMALINC, LAMTOR1, ATXN10, SKIDA1, INAVA, MED14, ZNF132, NKX2-1, PPP1R3D, SLC25A22, ENSG00000272692, PPM1K, ZNF44, AC104123.1, CECR2, PCIF1, ASB6,
ADAT2, ARHGEF25, H2AJ, ENSG00000272800, NRSN2, TESK2, ENSG00000279036, PRCC, LOC101929269, ENSG00000228976, TCP1, ADAM17, ENSG00000267530, XYLB, MTRR, KCTD2, TCERG1, AC083843.2, RNPC3, GBA1LP, AL050403.2, ADAMTS1, MIR4458HG, AC142472.1, LCN8,
ST6GALNAC2, ITGA5, AL450270.1, ENSG00000217801, AL604028.1, KLF9, CAPN2, PLAUR, RNF103, CCDC13, TAF1, ENSG00000214283, AC093072.1, ENSG00000261202, ZNF763, RNU6-1219P, ENSG00000272410, KDM4A, ENSG00000279581, PRICKLE2, AL691403.2, AL021878.2, ARMH4, FOCAD, ACTB,
ENSG00000260352, AFG3L2, BTBD10, RNF122, HSF1, ATP6V0E2-AS1, CDK7, CILK1, AKT1S1, CROT, ENSG00000225442, USP8, ENSG00000187812, AP4M1, MPHOSPH10, ENSG00000245904, KAT2A, AP1M1, TUFT1, MYCBP2, ZCCHC9, PDSS2, MAN1A2, TTC14, SH3TC1,
TLCD1, AC083862.2, TMEM209, ERP27, KYAT3, AL020996.1, CCDC70, GSDME, DPY19L3-DT, CDKN1A, ULK3, ZNF529, SP2, CCBE1, AL132655.3, FURIN, VAV1, BNC2, AC008750.5, ENSG00000276755, LOC124904963, AC099344.2, FAHD1, RBBP6, EPM2A-DT,
AC093503.1, AL512791.1, RFXANK, NSDHL, SELENOH, OASL, NLRP11, TBCD, FOS, RAD9B, ENSG00000223473, FSTL5, TCEAL7, SCAT1, BRAF, LOC105374971, SLC38A1, SPTSSA, COPS2, MANEA-DT, RPL31P7, C4orf33, LOC105370409, ENSG00000269107, TMEM63B,
ZNF785, WDR12, TRIB2, CLYBL, RNVU1-6, CXCL16, MRPS18B, RBM14-RBM4, URB2, POLDIP3, TRIO, ANKRD22, ENSG00000270673, ZNF639, SUGCT, MYO1H, SH3BP5L, COL9A3, CHD9NB, ENSG00000228918, CDCA3, AC092067.1, DNAI1, UVRAG, AC092567.1,
WIZ, EXT1, ZNF708, SRGAP2, ATP5F1C, ENSG00000235790, STXBP2, AC011450.1, AR, METTL9, HSBP1, DEFB132, WBP1, DENND3-AS1, RIOK3, NBPF11, SNX11, GATA3, PKN1, TUBE1, KAT5, CROCCP3, COG5, IQGAP2-AS1, RIOK2,
USP3, POLN, RAB36, Z97653.1, ENSG00000230400, AC093459.1, KRTAP25-1, UBXN4, LEAP2, SMARCAD1, BMAL2, ENSG00000257520, LAMB1, AL157400.1, PTK2, ALKBH7, CATSPERG, GOLGA5, UBE4A, ENSG00000267751, AC008280.3, BNIP2, TMEM140, SLC25A51, ZNF486,
ENSG00000260714, CDC42EP1, RAI14, CIPC, LOC124906145, MMP15, BRWD3, NR3C1, PFKFB3, XAF1, TSLIG3C, ZSCAN12, CSNK2A1, BACC1, ENSG00000269755, TFDP2, TPRG1L, ZBTB33, TMX1, TMEM70, APIP, CD3D, ENSG00000223910, AL132712.2, RPSAP54,
ENSG00000250900, ENSG00000198106, ENSG00000255958, SAYSD1, QTMAN, UFSP2, UQCC4, GPN3, POLD3, DDX23, CDC23, EDEM3, LINC00513, AL117332.1, SPRY3, ALKBH5, ENSG00000259562, APOO, AC093512.1, ENSG00000240790, HES1, ARL14EPP1, FTX, ETFDH, GUSBP5,
TNS3, FGD6, ENSG00000245958, AC006581.1, CSNK1G1, LIPT2-AS1, AC100793.2, AC027307.1, ENSG00000230155, ISG20, DDX19B, AC012313.7, SMIM14-DT, PDE6D, DDX39B, LINC01201, ENSG00000228322, CXorf58, TASP1, WWOX, LRWD1, IL10RA, ARHGAP30, BMS1P4, RETREG3,
LINC01365, ASPSCR1, PICSAR, GRAMD1C, TOR3A, SNHG20, ENSG00000234832, RN7SKP123, CAMLG, NQO1, PPP1R16A, ZNF813, ENSG00000260782, SBDS, ZNF385A, OGN, UFM1, TMEM274P, ENSG00000221990, GSTA4, CHCHD5, EPC2, EFCAB14, IPO9, GMPR,
MPP1, ENSG00000272752, SLC46A1, GFPT1, TRGV3, WDR46, ORC5, LARS1, SPEG, ENSG00000266905, NCOA4, RPL29, SLC35E4, ZNF570, AFF4-DT, CAPRIN2, RPL21P122, EMD, ATG4A, TMEM147, PIGO, MEIOC, ENSG00000278144, RPS4XP4, WWP2,
DST, TPP1, TMED3, PTRH2, AFTPH, RANBP1, SNORD25, ROM1, DNAJC17, MOCS3, ENSG00000230710, LOC107985789, TNFRSF17, PAK1, ENSG00000230482, TRIM44, KANSL1L, LYPD6, DBIL5P, ENSG00000258623, ENSG00000256790, LINC00690, SGO1, ENSG00000256966, FAAP24,
TACR1, G6PD, ENSG00000253924, EHD1, NDUFB3, PSENEN, PCGF1, ACSM3, SMG1P5, ENSG00000186301, CHMP1A, COQ4, PIGW, DNAJB6, SEMA4D, OR1N2, MTHFD2, RIPOR3, ULBP1, GAR1, LINC03146, CERS5, MBNL2, KNOP1, FPR3,
BRD10, DSCR8, PLD3, POLR1C, TCTA, AC234772.2, TOR1AIP2, ZSCAN5A-AS1, OAZ3, SSMEM1, PHOSPHO1, GUF1, TRPV3, PRKD3, CLK3, DYNC1I1, LOC101929104, ENSG00000262097, NCKAP1L, FASTKD3, ENSG00000253660, SLC38A7, CTH, RPS6KA2, GET3,
LINC01433, ARHGEF26-AS1, SLC39A11, ITGB1, FBRSL1, RP1L1, PARP4, LINC01767, FGF13, TBC1D15, PTH1R, RAD23A, ENSG00000257221, HMGN1P32, ATF5, CHCHD3, SEMA6D, MTA3, STX18, SPTSSB, ENSG00000261884, ENSG00000223653, ENSG00000256810, PRO1804, UBE2V1,
CYC1, CCL2, SACK1A, PLEKHH1, LOC105376060, PHF21A, ITGB6, NBR2, NUSAP1, KLHL32, SNORA74C-2, TTC41P, NCOA5, LOC107985532, HIVEP3, ENSG00000258633, RNF166, BRD4, C1QL4, RRAGD, MIS18BP1, SNORD63B, PARD6G-AS1, ZNF438, GMCL1,
LOC105372165, RUNDC3A, TTC19, NDUFS6, EML6, ENSG00000272525, ENSG00000279964, NR6A1, PTGES3, TNFAIP1, TIGD4, NIPAL3, PLEC, TLE4, ENSG00000215790, ENSG00000275071, IL6ST-DT, MRPS12, VPS13D, TNIP2, KATNAL1, RPL6, DNASE1L3, PSTK, SRSF9,
TMEM260, ENSG00000228481, IDH1-AS1, CAV2-DT, PTPN2, HNRNPR, SYDE2, TAGAP-AS1, NAA30, ENSG00000273179, LECT2, TLL2, NAXD, DRC11L, ENSG00000267332, ARHGDIB, NEB, GALNT18, PICK1, SDHAF2, WDR25, SCRN3, RFXAP, KLF13, MIR4706,
LINC00705, ENSG00000283623, AC092611.2, SAXO1, COTL1, CYB5A, PARP1, SLC39A9, AP004609.1, RHOB, CENPP, EPN2-AS1, WARS1, SNORA13, TXN2, RPS6, UBR4, DMXL1, FAM219A, PSMG4, LOC105372321, NUDT10, MIR1183, AC092279.1, RABGGTA,
RBM42, TULP4, CRIP1, MLEC, SPCS1, KHDRBS2, AC090844.2, RNU1-134P, KLKP1, SIDT2, RBX1, CCDC138, ENSG00000254791, PSMD4, DDX54, BRD3OS, RNY1P10, ENSG00000279613, TMBIM6, C12orf76, EVI5L, VCF2, NPAS1, GRN, BSN,
ADAM10, FOXO3, WIPF2, SPNS1, GALNT7, CFAP69P1, PIK3CA-DT, AP005899.1, DEK, MYBPC1, EOLA2, NDEL1, GALT, SPATA2L, UBAP2L, ABHD2, TMEM64, CNNM2, AC026336.2, PHPT1, NCK1-DT, RNA5SP404, SMNDC1, EN2-DT, SEC16A,
NIP7, EML2-AS1, ENSG00000280530, ADSL, U2AF1L4, KCTD15, PNISR, YPEL2, AC026785.3, COPZ2, LUC7L2, PPT2-EGFL8, HSPB9, QTRT2, TRAJ12, CSNK2B, WDR62, AC015631.1, ENSG00000261595, ODAPH, ZNF354B, TRAPPC4, CACNA1D, ENSG00000271343, RAB10,
RNH1, GC, CDKN2D, CCDC97, GNA14-AS1, LINC01605, TNXB, ZNF407, IST1, KPNA6, MMS22L, ENSG00000254554, ENSG00000171483, RGS2, DNAH12, GIPC1, FAM135A, PLSCR2, MAP7D3, LINC00886, SAMHD1, ENSG00000156273, NOMO3, CLCN5, SETD5,
MRPS26, ACAD8, ENSG00000259522, PPP3R1, PGAM1P5, RASA4, LOC124902860, DPF3, RPS18P3, FBXO34-AS1, ODAD3, SMIM14, SYPL2, LTK, RNU6-1214P, ENSG00000283142, RUBCN, CENPN, AC245014.3, TMEM144, PXMP4, RN7SKP4, DUSP8, ARID3B, ENSG00000279142,
ZNF18, AMER1, TRPM4, MFSD11, AP4B1, RPL35A, CEP63, FZD8, POLR2M, TRAJ50, YJU2B, ATP6V1FP2, AGAP3, ALG2, NCAPG2, SOX6, VAMP2, AC012181.2, ENSG00000233723, SACK1D, RPS11, SCARB1, ENSG00000236352, ENSG00000226664, ENSG00000225511,
HERC4, STING1, STRA6, ASPH, LRRC47, TTC14-DT, SNHG19, KLF15, RPL22L1, HERC6, CDK17, HOXD10, AL359878.1, GPRC5C, HDAC5, ENSG00000280194, ALG10B, KIAA0930, DCTN5, DERL3, RORC, PANK2, HOXD11, ZNF529-AS1, SRRT,
GNA12, ZNF585A, TBX2, NECAB3, MIR320C1, NAGA, HEPACAM2, FN3KRP, GRPEL1, RHEX, CACNB4, LINC00957, PFKFB4, FGD5-AS1, TUBB4BP2, DCUN1D4, GPR153, UNCX, HIST1H3B, ENSG00000278991, CSE1L-DT, EDRF1-DT, GTF2H4, CLCC1, ZBTB3,
LGI1, DBNL, STX4, GAS1RR, ANKRD6, RANBP3-DT, COQ7-DT, RAPGEF2, AC051619.4, TMEM14C, FCHSD2, CISD1, FAM229A, MIR181A2HG, METTL2A, RTTN, EMC7, FAM169BP, LINC01711, SLC1A5, SOD2, ENSG00000226441, GTF2E2, FKBP15, PPM1K-DT,
AKAP9, KLHDC2, MIR6876, NCK2, TYW1B, TMEM45A, ACLY, CSTF3, SRSF4, KMT5A, AC010542.2, AC016629.2, GRIN1, MIR155HG, RHBDD2, ENSG00000257488, AL034548.1, ALG9, ZNF282, NDUFS8, NDUFAF6, COPE, AC020922.4, SLC17A3, PLPP1,
AMPD3, CXCL2, AP3M1, MIR550B1, MIR4271, MIR99AHG, CYRIB, ASCC1, SCDAL, ENSG00000176124, PAX2, ENSG00000231154, AP001330.4, RPS21-DT, ENSG00000279257, CNPY4, POPDC3, ENSG00000231102, RASGRP3, IFT74-AS1, HOXA5, ENSG00000272508, SLC37A4, AC026124.2, TGFB1,
PALD1, SLC46A3, OGFOD1, AL365205.4, RAB33B-AS1, Z82244.2, HSPA5-DT, AKIRIN2, LOC122455340, LINC00881, GATAD2A, ADM, ENSG00000283627, GUSB, ZNF341-AS1, MACO1, GPAT3, FKBP10, ENSG00000279034, ENSG00000229207, LOC105369306, SHPRH, C10orf90, DCAF15, NMNAT2,
SNHG12, ABCA5, PLK1, NCAPD2, ZBTB37, PLEKHA2, ESRRA, OGFOD2, STARD8, CTDSPL, UBE2Q2P2, ENSG00000277544, ENSG00000235045, DPY30, ZNF20, NNMT, ENSG00000225506, RAB5C, AC243960.1, THRAP3, FIGNL1, NUP42, SH2D6, MRPS21, CD164L2,
MRPL46, CFAP410, KRT7-AS, TFPT, MIS12, ELAC2, RN7SL672P, AC011518.1, LINC03015, ABCG4, LOC100505985, PPME1, ENSG00000258311, PMS2, GTF2I, TUBGCP3, ENSG00000256262, DPF1, LINC00571, PCED1A, ENSG00000280755, USP35, AC073050.1, MAPRE2, LARP4B,
BOD1, CERT1, ENSG00000253483, RBM14, ENSG00000273433, STOML2, CFAP263, KCTD5, SLC25A3, AC011516.1, RNU6-1149P, BRPF3, OTULIN, RBM15, LINC02140, LINC02691, REEP1, TMEM126B, ZNF521, TRAJ7, RILPL1, ENSG00000235237, PON3, BUB3, LINC00964,
AC012313.9, ZBTB20-AS4, ENSG00000283201, ACTG1P14, C8orf76, ENSG00000169084, ENSG00000223631, MICOS10-DT, RPL4, SLC30A6-DT, GLUD1P3, AL118558.3, EIF2AK3-DT, H2AX, PDIA2, QPCTL, ENSG00000276105, YWHAQ, AL121985.1, ENSG00000218018, FAM162A, TRAPPC1, IFNLR1, ENSG00000232046, ENSG00000258101,
ARID5B, PANK3, ING1, MCM3AP, DNM1, FAM86GP, MAK16, FLNC, MAML1, KCNH4, DNAJC3, HNRNPDL, ZNF563, TXNL4B, YIPF4, IDI1, PGPEP1L, WDR7, NSMCE1, SPAST, FAM187A, PKD1L2, NME2, UBXN11, RELA,
SOX2-OT, ZNF646, TMTC4, CCDC32, ACAD10, TRAF3, SPTY2D1, ERCC6L2-AS1, HERC2, CSF1R, IGFN1, RNU6-559P, ENSG00000259425, ASPHD1, ENSG00000232675, RPL7P12, FASN, LONP2, CMAHP, PLK3, SRARP, CTDSP2, DMAC2, ENSG00000229212, DHRS11,
ZFYVE26, ENSG00000258082, NR2F6, IFI44L, ENSG00000248740, ZNF654, TIAM1-AS1, BROX, AC034206.1, ENSG00000279063, ARHGAP18, INVS, WFDC1, PDE2A-AS1, NUDT1, GALNT5, GTF2A1-AS1, TRAK2, PCDHGC3, SASH3, U2SURP, FLRT3, LINC03126, ENSG00000269110, DOCK7-DT,
IGLV3-6, ARAP1, ENSG00000256407, ZC3H6, DAZAP1, CDPF1, RPL18A, NOTCH4, PLEKHM3, SLC45A4, AL512604.3, H2AC13, ENSG00000267676, HS2ST1, ZNF429, ENSG00000236107, NDUFA12, GPATCH3, AC123595.2, ENSG00000215464, EXPH5, MCRIP2, ATP11A, ICE2, RTN3,
MRPL2, AC106028.2, INPP1, DEPDC4, SCPEP1, GTF3C2-AS2, ENSG00000253618, RASIP1, AC004053.1, SFTPC, PRKG2, ENSG00000283577, ETV2, RUNDC3B, ENSG00000234685, AC008406.3, TTYH1, DSTN, ZNF443, MAML3, SNRPB2, HYPK, SDAD1P1, ARF4, ENSG00000251011,
PPAN-P2RY11, TSHR, ALDH18A1, AVPI1, SLC25A43, MANF, PIGK, CYP1A1, ENSG00000256646, AL353801.3, CEP128, HSPA13, AC069185.1, MYO1D, TRUB1, U6, ENSG00000215878, TARS1, HDGFL3, SPTAN1, CNIH1, CCM2, RAPGEF4, MGP, INTS6L,
SLC6A7, DCLK1, CSAD, AC083900.1, GRB7, ENSG00000260650, NUP54, AC140118.1, DDX3X, BAZ1A, TBK1, EPS15L1, ENSG00000159216, HEXB, COASY, NAT9, DCST2, TDRG1, SLC26A2, PRPF3, TBP, ZMYM3, TBX3, HNRNPA2B1, TECR,
IREB2, DMTF1-AS1, PLCXD1, IZUMO1, MYO18A, GRK6, LOC124901220, AP003419.3, SYDE1, MACIR, TCN1, RN7SKP32, UBFD1, TRAF3IP2-AS1, SDF2L1, COMMD3, NME1-NME2, XRN2, AP000911.1, AL929472.3, LINC02882, AC097641.2, AC105290.1, TGFB2, TMEM135,
NOL11, PABIR1, GMPPB, AC105137.2, SNORA50C, ENSG00000267148, GIPC2, VCP, TBC1D22A, ROSSALIND, ZFP69B, RTN1, ITGAV, ENSG00000215515, LOC101927344, CELSR1, CAB39L, RPL35, ZNF524, AC002310.2, LINC01152, BORCS8, TFCP2, PRADC1, STAM2,
LOC124902769, SLC67A1, RN7SL2, ZNF384, ADNP2, LINC01750, OSBP, DPF2, RPS3, SEPTIN11, NRP1, ZBTB7A, TPM1, SMC3, AC004771.4, CRIPT, SGCZ, PCSK5, EDARADD, PDP1, COBL, ZCCHC18, NKG7, WDR6, RAD51AP1,
CREB3L1, GSTM2, SLTM, ACTN2, HOXA1, HIRIP3, CCDC61, MNT, GHR, STX16-NPEPL1, MEMO1, BICRA, DDX51, AL512306.3, ENSG00000267905, RPL15, SMC4, CIART, BX470209.1, ANXA11, AQP4, MIR4799, ENSG00000262304, ENSG00000237268, THAP5
